fructose-1-phosphatase activity
Bos taurus, Gene Ontology annotations

Catalysis of the reaction: beta-D-fructose 1-phosphate + H2O = D-fructose + phosphate.

Identifier: GO:0103026
Parent terms: is a phosphatase activity
Aspect: molecular function
Evidence codes: IEA electronic annotation; ISS sequence or structural similarity

Genes annotated directly (2):
- DCPH1 (damage control phosphatase 1): enables, ISS; IEA
- IMPA1 (inositol monophosphatase 1): enables, ISS; IEA
